Gene set: hsa-miR-4267
Species: Homo sapiens
Database: Harmonizome dataset TargetScan Predicted Nonconserved microRNA Targets
Link: http://www.targetscan.org/cgi-bin/targetscan/vert_70/targetscan.cgi?mirg=hsa-miR-4267
Set type: microRNA
Association: target gene-microRNA associations predicted using nonconserved miRNA seed sequences
Measurement: association by computational motif search

Genes (564):
NGDN SFMBT1 ACP2 COPS2 SMCR8 SMG7 PIRT INAVA CCDC186 PIP4K2B MSL3 GNPNAT1 URB2 TEX2 PDPN MTFR1L STAC3 TRUB2 FANCL PIN4 SLC45A2 BRD8 TMBIM1 DUSP6 SLC6A17
MAP7D3 WFDC11 ERBB3 CNDP2 SFTPA2 ZBTB8B ZNF782 ZC3HAV1 STRIP2 AGT VPS37C DACT2 KCNJ8 CFAP70 XRN2 PPM1M STPG1 NTF4 FAM50A GLRX WIPI2 SLC12A3 C5orf15 EXTL1 OPHN1
CUL7 REXO4 TUBA8 RABL6 ALDH18A1 RAB11FIP3 SP100 UQCR10 UNC119 ZNF483 RASSF2 PCSK6 SMARCC1 ABI3 L3MBTL2 GDI2 LDLRAD2 OTUD1 WIZ PDF FCHSD1 CBLL2 HSD11B1L OTOP2 DDX42
BAMBI SLC25A11 SPTB NGB HABP4 ACAD8 QSOX2 RSPO3 NAGLU TRAFD1 BET1L RPS29 ZNF623 CPED1 LCE3E LRRC75A SKA3 ALPK1 POLR3H ADCK2 FRA10AC1 REN FBXW8 RETN KRT73
CTSD ABCA13 RWDD2B JPH2 PAFAH1B2 DOCK9 SMARCC2 CARHSP1 FAM219A RPL34 COL6A6 GIPR DNAJC27 YWHAH-AS1 ATCAY PEX26 EYA3 KLHL3 IGF2BP1 MISP LRRC55 CARNS1 PGBD5 PRLR GPAT4
TPM1 FAM53B FOXA1 STK32B NQO1 ZNF692 CTTNBP2NL SERPINA9 TKFC RNF187 KIAA1328 PIGN DLGAP2 CIAO3 CEP85L COG8 SLC6A13 SCAMP5 BCLAF1 PHF8 MRFAP1 PLEKHA7 PGP HTRA4 MPL
RIN2 CNIH3 LMOD1 SFT2D3 HDAC8 SANBR NKIRAS2 PA2G4 GJC2 C17orf67 TMEM200B GNB5 SP8 AOC3 EXOSC6 CBLN3 ITPRIP DGKE GRIP2 BCL2L11 SPEG MPO LLGL1 RTL8A ADH6
OSTM1 ITPKB CD8A LY9 CDC42BPB FOXD4L3 FOXD4L6 CNNM3 CD2BP2 SEMA6C TBC1D14 CABP5 TGIF2LY GFRA3 NICN1 ZDHHC18 CALHM1 TAOK2 CIDEC NFE2L2 DIS3 KATNIP PRRG2 GLE1 ZNF784
RAPGEF3 E2F2 RTL5 GCC2 DCANP1 SMAD3 UCK2 CELF5 ENHO TMC6 JAKMIP3 NR3C1 MYO10 CARINH MVB12A TMEM179 TAP2 OLA1 ZNF189 RASGEF1C VRTN KLK3 INF2 EFNA1 ZNF451
ABHD12 ABCF1 CCDC149 LRCH1 PFKM TMEM86A TEF TMIE DGKQ TBC1D24 TMEM214 CLLU1 SPPL2A XAF1 RRAGD PRADC1 PLPP5 FNTB GPLD1 TSC22D1 DGUOK C1orf116 LZTS1 RPS6KA1 CHURC1-FNTB
STX3 PMPCA ZNF512 RAB40C ZNF273 SDCCAG8 PLEKHF1 CDCA8 TMEM105 DAPK3 MSR1 SMG8 ARIH2 ITGA11 DGCR2 NTN4 PCDH12 POLM PPP3CB PLA2G2F PDCL CXCL12 LIPH CDPF1 RAPGEF1
BRF1 NFIL3 GRIN3A TMEM91 KCNC2 DOCK1 NCALD PCMTD2 CLDN3 STAMBP TCF19 GYG1 RCN2 RND2 TMPRSS5 DOLPP1 ALDH3B1 UFM1 INTS9 USP30 GJB1 ZFAND3 MIR9-1HG GOLGA6D CBX2
GSPT1 MFN1 BATF2 PLCXD2 GPER1 GOLGA6C CARMIL3 ZMAT2 BTN3A3 EHD1 ODAD1 EPS8L2 KCNS1 TREM1 SMOC2 CAMSAP1 STK24 ZNF497 RNF19A GOLGA6A ABCF2 LRCH4 C11orf21 OGG1 TMTC2
ZBTB4 DNAJB5 TMEM221 PRR16 GJD3 TEX19 ACAN PLEKHA8 MYLK FAXC PEX12 NPR3 FUT5 TPMT MAB21L3 PRDM10 FBXL17 EZR CNGB1 RPAIN CFLAR TTC21B INSC UBR7 MINAR1
DOCK5 KLHL34 DNMBP CD6 GPR153 AXIN2 UPF3B STAU2 UBL4A ZNF780A SEMA6A PLAGL2 PLAU SGCD C1QTNF1 TEAD3 MRPS16 HOXD13 KNDC1 DLX3 PLS1 GTPBP4 SEMA4D SOX21 LGR4
PYCR3 CORO1C CACNG2 TMEM186 ASH1L SMC1B NAT9 FMN2 PRORP GCC1 CFAP410 KCNJ13 USP2 CBARP TRIM62 ZNF417 PCM1 TRIM44 SLC8A2 ESRRB SPARC GPR132 KLF6 PACC1 RIC8B
RNF20 CRACR2A KBTBD11 HOOK3 CPPED1 MOB3C ITGB4 SLC4A8 CSRNP2 IDS ACOT7 CCDC97 ACKR2 CPT1C NLGN3 TFAP2B ZNF490 SULT1A3 SULT1A4 MLEC SCPEP1 ASPN ATG16L1 OR13A1 ASB4
MRO PCGF3 SLC7A2 LPAR2 FBXW2 DUSP10 HSH2D ZNF263 RHEBL1 LAMC1 ZC3H7B ATP1A4 SPIRE1 PRKX GLS2 EFR3B MCM2 DZIP3 DRC4 ZC3H8 FSTL5 STMN2 SPATA13 SMAGP CACNA1S
NAAA PSMA2 ARGFX ESPNL CPTP KIRREL1 CERT1 GPR176 ANKFY1 ARHGEF39 SLC2A10 FNTA TNS3 SLC35A2 AFF2 TSSK6 HSPA13 UBA5 RSAD1 GAB4 TTC7A AMMECR1L C3orf52 NPHP3 CTLA4
PDCD1 PM20D2 TSR2 FEZ2 TNFRSF9 NFYB PDE1A LTO1 MBD1 ANKZF1 HECTD4 FBXO32 RPL36A TKTL2 DISC1 CDH24 GINS3 IGSF1 CYTH2 ILF3 CYP21A2 SLC17A9 ARL17A RPL7L1 MFN2
TMEM259 SLCO2B1 MDH1B DPT EPPIN SOX11 ASAP3 NF2 SENP2 DUSP11 KCNE4 NSG2 SRARP DQX1 S100A14 MEP1B LZTR1 ARMH3 CRTC3 P2RY6 SIN3B CTIF ABCA5 JUP WDR27
RAB21 KCNH1 SLC8B1 RPL3L C20orf96 STEAP4 PTPN1 SNF8 GSDME ERAP1 HUNK TRPM7 COL22A1 AGFG2 EPM2A ZNF385C TOM1L2 WEE2 CYP2A6 CYP2A7 IL21R BCKDHB ACTL8 KRT6A P2RX4
POLR2F RFXANK ARHGEF5 BIRC5 SNX6 ZNF106 TP53AIP1 MRPL52 FDX1 CASP7 TREM2 GPR156 ANKRD6 ZNF576
